Organism: Danio rerio
Source: Gene Ontology annotations
Aspect: biological process
Evidence codes: IDA direct assay

Genes annotated directly (5):
- tp53 (tumor protein p53): acts upstream of or within, IDA PMID:15984772
- mt2 (metallothionein 2): acts upstream of or within, IDA PMID:15984772
- mt-co1 (cytochrome c oxidase I, mitochondrial): acts upstream of or within, IDA PMID:15984772
- rad51 (RAD51 recombinase): acts upstream of or within, IDA PMID:15984772
- sod1 (superoxide dismutase 1, soluble): acts upstream of or within, IDA PMID:15984772

GO term: response to methylmercury
Any process that results in a change in state or activity of a cell or an organism (in terms of movement, secretion, enzyme production, gene expression, etc.) as a result of a methylmercury stimulus.
Identifier: GO:0051597
Synonyms: response to CH3-Hg+; response to MeHg+
Parent terms: is a response to chemical
